GO term: fertilization
Organism: Homo sapiens
Source: Gene Ontology annotations
Aspect: biological process
Evidence codes: IBA biological aspect of ancestor; IDA direct assay; IEA electronic annotation; IMP mutant phenotype; ISS sequence or structural similarity; NAS non-traceable author statement
The union of gametes of opposite sexes during the process of sexual reproduction to form a zygote. It involves the fusion of the gametic nuclei (karyogamy) and cytoplasm (plasmogamy).
Identifier: GO:0009566
Synonyms: syngamy
Parent terms: is a reproductive process; part of sexual reproduction
Child terms with annotated genes: single fertilization (101)

Genes annotated directly (11):
- ACTL9 (actin like 9): involved in, IDA PMID:33626338; IEA
- ASTL (astacin like metalloendopeptidase): involved in, IEA; ISS PMID:22206759
- KLK14 (kallikrein related peptidase 14): involved in, IDA PMID:18482984
- LYZL6 (lysozyme like 6): involved in, IMP PMID:28182716
- OVCH1 (ovochymase 1): involved in, IEA
- OVCH2 (ovochymase 2): involved in, ISS
- POFUT3 (protein O-fucosyltransferase 3): involved in, NAS PMID:11698403
- SPACA4 (sperm acrosome associated 4): involved in, IMP PMID:37377732; IEA
- SPESP1 (sperm equatorial segment protein 1): involved in, ISS
- TDRD12 (tudor domain containing 12): involved in, ISS
- TSSK4 (testis specific serine kinase 4): involved in, IEA

Genes annotated directly: involved in, IBA (7):
- CATSPER2 (cation channel sperm associated 2)
- FAM170A (family with sequence similarity 170 member A)
- FAM170B (family with sequence similarity 170 member B)
- RIMBP3 (RIMS binding protein 3)
- RIMBP3B (RIMS binding protein 3B)
- RIMBP3C (RIMS binding protein 3C)
- SPATA46 (spermatogenesis associated 46)

Genes annotated directly: involved in, ISS; IEA (10):
- ACRBP (acrosin binding protein)
- ACTL7A (actin like 7A)
- FIMP1 (fertilization-influencing membrane protein 1)
- LYZL4 (lysozyme like 4)
- MEIOB (meiosis specific with OB-fold)
- NELL2 (neural EGFL like 2)
- PCSK4 (proprotein convertase subtilisin/kexin type 4)
- TDRD9 (tudor domain containing 9)
- TDRKH (tudor and KH domain containing)
- TEX101 (testis expressed 101)

Further genes annotated to more specific terms (92):
ZAN, IZUMO1, SPACA3, SPAM1, SPAG1, TNP1, FREY1, ZPBP, HYAL3, CRISP1, DKKL1, CCDC136, RIMS1, TMEM95, PKDREJ, ROPN1B, TEX46, VDAC2, FER1L5, PRND, TMEM81, XKRY, SPACA5, ZP4, ACR,
RAB3A, PLCB1, DCST1, ZP2, EQTN, ITPR1, HEXB, TRPC7, MST1R, UBXN8, AKAP3, GLIPR1L1, TRPC6, CECR2, TNP2, IFTAP, PLCZ1, ZP1, TUBGCP3, UNC13B, GARIN1B, WBP2NL, NPM2, UBAP2L, SOFU1,
SERPINA5, TRPC3, AKAP4, SPPL2C, BPY2, CD9, ADAM20, CDK1, CLGN, WDR54, DAZ2, ADAM21, ZPBP2, PLAT, ADAM18, SYT8, ADAM2, ZP3, SYT6, WEE2, SLC22A16, FETUB, ADCY3, MYH9, NPR2,
TRIM36, ALDOA, SMCP, IZUMO1R, SPACA6, LY6K, SPA17, OR10J1, ADAM32, NLRP5, IGSF8, PRSS55, STX2, PRSS37, GNPDA1, DCST2, ABHD2
